Organism: Mus musculus
Source: MSigDB 2026.2.Mm, GO biological process

Members (19):
Atp12a, Atp1a1, Atp1a2, Atp1a3, Atp1a4, Atp1b1, Atp1b2, Atp1b3, Atp4a, Atp4b, Bsnd, Camk2d, Kcnj13, Kcnma1, Kctd7, Prkaca, Slc12a2, Ywhae, Znrf2

Set: GOBP_INTRACELLULAR_POTASSIUM_ION_HOMEOSTASIS
intracellular potassium ion homeostasis
Exact source: GO:0030007
